# ZMYM1

Organism: Homo sapiens
Source: miEAA, NPInter mature

microRNAs (29):
hsa-miR-103a-2-5p, hsa-miR-107, hsa-miR-1206, hsa-miR-1227-3p, hsa-miR-125a-3p, hsa-miR-1272, hsa-miR-1302, hsa-miR-138-2-3p, hsa-miR-194-5p, hsa-miR-299-3p, hsa-miR-3125, hsa-miR-3168, hsa-miR-320b, hsa-miR-320c, hsa-miR-320d, hsa-miR-374b-3p, hsa-miR-382-3p, hsa-miR-4269, hsa-miR-4277, hsa-miR-4298, hsa-miR-4310, hsa-miR-433-3p, hsa-miR-4429, hsa-miR-488-3p, hsa-miR-576-3p,
hsa-miR-7-2-3p, hsa-miR-759, hsa-miR-922, hsa-miR-940
